Organism: Sus scrofa
Source: Gene Ontology annotations
Aspect: biological process
Evidence codes: IBA biological aspect of ancestor; IEA electronic annotation

Genes annotated directly (2):
- GRPEL2 (GrpE like 2, mitochondrial): involved in, IBA; IEA
- TIMM50 (translocase of inner mitochondrial membrane 50): involved in, IBA; IEA

Genes annotated directly: involved in, IBA (8):
- DNAJC19 (DnaJ heat shock protein family (Hsp40) member C19)
- DNAJC15 (DnaJ heat shock protein family (Hsp40) member C15)
- ROMO1 (reactive oxygen species modulator 1)
- DNLZ (DNL-type zinc finger)
- TOMM70 (translocase of outer mitochondrial membrane 70)
- TOMM22 (translocase of outer mitochondrial membrane 22)
- A0A287AD92
- I3LDV8

Genes annotated directly: involved in, IEA; IBA (9):
TOMM40L TIMM44 TIMM17B TOMM20L LOC100513346 TOMM20 TIMM23 TIMM17A TIMM21

Genes annotated directly: involved in, IEA (5):
- TOMM7 (translocase of outer mitochondrial membrane 7)
- TOMM40 (translocase of outer mitochondrial membrane 40)
- TOMM34 (translocase of outer mitochondrial membrane 34)
- A0A8W4F8N9
- HSPA4 (heat shock protein family A (Hsp70) member 4)

GO term: protein import into mitochondrial matrix
The import of proteins with mitochondrial targeting sequence from the cytosol across the mitochondrial outer and inner membranes into the matrix via TOM-TIM23-PAM.
Identifier: GO:0030150
Synonyms: mitochondrial matrix protein import; protein transport into mitochondrial matrix; TOM-TIM23-PAM presequence matrix import pathway
Parent terms: is a protein transmembrane import into intracellular organelle; is a protein localization to mitochondrion; is a import into the mitochondrion; is a mitochondrial protein import pathway
